negative regulation of phagocytosis
Homo sapiens, Harmonizome dataset GO Biological Process Annotations

Any process that stops, prevents, or reduces the frequency, rate or extent of phagocytosis. (Gene Ontology, GO_0050765)

Link: http://amigo.geneontology.org/amigo/term/GO:0050765
Set type: biological process
Association: gene-biological process associations from curated gene annotations
Measurement: association by literature curation

Genes (10):
ADIPOQ, CD300A, CNN2, CSK, HMGB1, PRTN3, PTEN, RACK1, SNX3, TGFB1
